Organism: Homo sapiens
Source: miEAA, NPInter mature

microRNAs (1):
hsa-miR-106a-3p

microRNA set: RP11-161H23.11
